Gene set: TG(20:3(5Z,8Z,11Z)/22:1(13Z)/22:2(13Z,16Z))
Species: Homo sapiens
Database: Harmonizome dataset HMDB Metabolites of Enzymes
Link: http://www.hmdb.ca/metabolites/HMDB51111
Set type: metabolite
Association: protein-metabolite associations by manual literature curation
Measurement: association by literature curation

Genes (34):
APOA1, APOA4, APOA5, APOB, APOC3, APOE, CD36, CEL, CES1, CETP, CPT1A, CPT1B, CPT2, DGAT1, DGAT2, LIPA, LIPC, LIPE, LIPF, LIPG, LPL, MGLL, MOGAT1, MOGAT2, MOGAT3,
MTTP, P4HB, PLB1, PNLIP, PNLIPRP1, PNLIPRP2, PNPLA3, PNPLA4, SLC27A1
